Organism: Homo sapiens
Source: GenCC gene-disease validity submissions

Shown not to apply (1):
- PCSK5 (proprotein convertase subtilisin/kexin type 5): disputed evidence (autosomal dominant, ClinGen) PMID:18519639 PMID:21480163

Disease: syndromic congenital heart disease
Identifier: MONDO:0100614
